# Idiopathic Generalized Epilepsy

Organism: Homo sapiens
Source: Harmonizome dataset DisGeNET Gene-Disease Associations
Set type: disease
Association: gene-disease associations curated from genetic association studies
Measurement: genetic association by data aggregation from genome-wide association and other genetic association studies

An epilepsy syndrome that is characterised by generalised seizures with no apparent cause which arise from many independent foci (multifocal epilepsies) or from epileptic circuits that involve the whole brain. (Human Disease Ontology, DOID_1827)

Genes (90):
- ACP1 (acid phosphatase 1)
- ALDH5A1 (aldehyde dehydrogenase 5 family member A1)
- ARC (activity regulated cytoskeleton associated protein)
- ATP1A2 (ATPase Na+/K+ transporting subunit alpha 2)
- BABAM2 (BRISC and BRCA1 A complex member 2)
- BRD2 (bromodomain containing 2)
- CACNA1A (calcium voltage-gated channel subunit alpha1 A)
- CACNA1G (calcium voltage-gated channel subunit alpha1 G)
- CACNA1H (calcium voltage-gated channel subunit alpha1 H)
- CACNB4 (calcium voltage-gated channel auxiliary subunit beta 4)
- CAPN3 (calpain 3)
- CASR (calcium sensing receptor)
- CHRFAM7A (CHRNA7 (exons 5-10) and FAM7A (exons A-E) fusion)
- CHRNA4 (cholinergic receptor nicotinic alpha 4 subunit)
- CHRNA7 (cholinergic receptor nicotinic alpha 7 subunit)
- CHRNB2 (cholinergic receptor nicotinic beta 2 subunit)
- CHRNB3 (cholinergic receptor nicotinic beta 3 subunit)
- CLCN2 (chloride voltage-gated channel 2)
- COL17A1 (collagen type XVII alpha 1 chain)
- CRP (C-reactive protein)
- CSTB (cystatin B)
- EFHC1 (EF-hand domain containing 1)
- F13A1 (coagulation factor XIII A chain)
- FERD3L (Fer3 like bHLH transcription factor)
- GABBR1 (gamma-aminobutyric acid type B receptor subunit 1)
- GABRA1 (gamma-aminobutyric acid type A receptor subunit alpha1)
- GABRA6 (gamma-aminobutyric acid type A receptor subunit alpha6)
- GABRB3 (gamma-aminobutyric acid type A receptor subunit beta3)
- GABRD (gamma-aminobutyric acid type A receptor subunit delta)
- GABRG2 (gamma-aminobutyric acid type A receptor subunit gamma2)
- GJA8 (gap junction protein alpha 8)
- GLRA3 (glycine receptor alpha 3)
- GPHN (gephyrin)
- GRIK1 (glutamate ionotropic receptor kainate type subunit 1)
- GRIN2A (glutamate ionotropic receptor NMDA type subunit 2A)
- GRM4 (glutamate metabotropic receptor 4)
- GRM7 (glutamate metabotropic receptor 7)
- GRM8 (glutamate metabotropic receptor 8)
- GSTT1 (glutathione S-transferase theta 1)
- HCN1 (hyperpolarization activated cyclic nucleotide gated potassium channel 1)
- HCN2 (hyperpolarization activated cyclic nucleotide gated potassium and sodium channel 2)
- HLA-F (major histocompatibility complex, class I, F)
- HP (haptoglobin)
- HTR2C (5-hydroxytryptamine receptor 2C)
- IL13 (interleukin 13)
- IL18 (interleukin 18)
- IL1A (interleukin 1 alpha)
- IL1B (interleukin 1 beta)
- IL1RN (interleukin 1 receptor antagonist)
- IL6 (interleukin 6)
- JRK (Jrk helix-turn-helix protein)
- KCND3 (potassium voltage-gated channel subfamily D member 3)
- KCNJ10 (potassium inwardly rectifying channel subfamily J member 10)
- KCNJ3 (potassium inwardly rectifying channel subfamily J member 3)
- KCNJ6 (potassium inwardly rectifying channel subfamily J member 6)
- KCNMB3 (potassium calcium-activated channel subfamily M regulatory beta subunit 3)
- KCNQ2 (potassium voltage-gated channel subfamily Q member 2)
- KCNQ3 (potassium voltage-gated channel subfamily Q member 3)
- LGALS14 (galectin 14)
- LGI1 (leucine rich glioma inactivated 1)
- LGI4 (leucine rich repeat LGI family member 4)
- LY86 (lymphocyte antigen 86)
- MAOA (monoamine oxidase A)
- ME2 (malic enzyme 2)
- NIPA1 (NIPA magnesium transporter 1)
- NPL (N-acetylneuraminate pyruvate lyase)
- NRXN1 (neurexin 1)
- OPRM1 (opioid receptor mu 1)
- PAX6 (paired box 6)
- PNPO (pyridoxamine 5'-phosphate oxidase)
- PROS1 (protein S)
- RBFOX1 (RNA binding fox-1 homolog 1)
- RGCC (regulator of cell cycle)
- RYR2 (ryanodine receptor 2)
- SCN1A (sodium voltage-gated channel alpha subunit 1)
- SCN1B (sodium voltage-gated channel beta subunit 1)
- SCN2A (sodium voltage-gated channel alpha subunit 2)
- SLC12A5 (solute carrier family 12 member 5)
- SLC12A6 (solute carrier family 12 member 6)
- SLC1A2 (solute carrier family 1 member 2)
- SLC2A1 (solute carrier family 2 member 1)
- SLC4A3 (solute carrier family 4 member 3)
- SLC6A3 (solute carrier family 6 member 3)
- STAT3 (signal transducer and activator of transcription 3)
- STAT4 (signal transducer and activator of transcription 4)
- SYK (spleen associated tyrosine kinase)
- SYN2 (synapsin II)
- SYNGAP1 (synaptic Ras GTPase activating protein 1)
- TCOF1 (treacle ribosome biogenesis factor 1)
- VRK2 (VRK serine/threonine kinase 2)

Link: https://www.disgenet.org/browser/0/1/0/C0270850
